Prp19 complex
Candida parapsilosis CDC317, Gene Ontology annotations

A protein complex consisting of Prp19 and associated proteins that is involved in the transition from the precatalytic spliceosome to the activated form that catalyzes step 1 of splicing, and which remains associated with the spliceosome through the second catalytic step. It is widely conserved, found in both yeast and mammals, though the exact composition varies. In S. cerevisiae, it contains Prp19p, Ntc20p, Snt309p, Isy1p, Syf2p, Cwc2p, Prp46p, Clf1p, Cef1p, and Syf1p.

Identifier: GO:0000974
Parent terms: is a protein-containing complex
Aspect: cellular component
Evidence codes: IEA electronic annotation

Genes annotated directly (3):
- CPAR2_407860 (uncharacterized protein): part of, IEA
- BUD31 (U2 snRNP complex subunit): part of, IEA
- SMD2 (mRNA splicing protein): part of, IEA
